# NOTO (notochord homeobox)

Organism: Homo sapiens
Source: ChEA3 tissue library, innate immunity
Content: genes co-expressed with the factor in samples of this tissue

Co-expressed genes (300):
CYP4F8, CRIPTO3, ACKR2, ONECUT3, SLC35G5, NEK5, CYP2B7P, KCNH5, DNAH2, OR4K1, RP11-484L7.1, SLC15A1, CFAP92, CEP41, NPIPB4, OR52E8, AGBL4, RP11-290O12.1, C2orf81, FBXO48, METTL21A, AC005176.2, SCRG1, RP5-1198O20.5, MYCBPAP,
CTC-543D15.1, PLPP2, PCDHGA8, ZNF835, CTD-2521M24.4, SCLY, POTEC, GCNT3, CMB9-22P13.1, MARCKSL1P2, NPFFR1, RPS6KA5, RP11-72M10.8, METTL8, RPSAP48, HNRNPA1P54, CA5A, ZNF774, CIBAR1P2, MUCL3, SAG, SPINK9, F2RL3, NANOGNB, RP5-994D16.11,
VSIG10, KCNB1, OPRD1, ZNF546, ALG14, ZNF26, EFCAB5, RP11-570J4.2, RP11-820K3.3, NOS1, PGM5P2, FAM221A, TMEM144, ANK3, INMT, EFCAB11, GDPGP1, PDE4C, CRX, FANCD2, ZNF19, GYG2P1, KAT7, MRPS23, GGT6,
BTBD9, RP11-111M22.2, SLC60A2P1, MS4A2, USHBP1, RP11-747H7.1, NAP1L6P, FAM107A, TCF23, CTD-2062F14.2, RP11-38O23.4, LCTL, CPEB1, PRDM14, AC074141.3, SYT12, GOLGA6L6, MAB21L3, DPP6, DEPDC4, RP11-515E23.1, ZNF383, ZBTB8B, DNASE1, POU2AF1,
LMOD3, CFAP69, CHST12, HSD17B13, TP53AIP1, ZIM3, PNLIPRP1, CNDP1, MTND1P23, SLC3A1, PPIAL4G, ZNF829, SLC1A6, NLRP8, WFDC1, GPLD1, KARS1P3, GUSBP3, NANOG, OR4C5, ZNF442, HNF4A, TMPRSS4, SLC24A2, COMP,
MYLK3, ARHGEF26, RAD54L2, GLB1L3, ZNF99, GSTO2, CHST6, RP1-8B22.2, ZNF665, KCNJ6, ETFBKMT, PCDHB1, LCN15, SLC25A45, DRC11L, PGBD4, MPLKIP, BPHL, CYP3A5, CRPPA, TRAPPC3L, ZNF688, CYP1A2, FADS6, HEPACAM,
COL8A1, RIC8B, ZC3H8, SHH, VDAC1P8, ASB3, PLA2R1, AC009060.1, PIGPP4, AMD1P4, FBXO24, SKINT1L, RP11-169L17.3, SLC9A4, RP11-231P20.2, FBXL18, AP4S1, PCDHGA9, H2BC26, KIF6, SLC35A3, TOGARAM2, VN2R3P, NAALADL2, FGF8,
ZNF280B, GEMIN6, MCF2L2, MGAT4C, RHD, MUC2, SIX3, C6orf132, RAET1E, CYB5R5, CCNB3P1, RPS3AP46, KLRD1, LRRC74BNL, PDE11A, ZBTB25, RAD51D, KRTAP9-8, PIGB, PLAG1, Z97634.3, ARID5B, RP11-646E18.3, SLC6A20, LYRM7,
RP11-358L22.2, POLN, KCNG4, FAM153A, STK31, ZNF891, SPP2, SLC52A1, ADAM3A, MOGAT3, DCD, KLK2, RP11-19P22.2, MINAR2, LRRC2, NUDT6, ELAPOR1, ATAD3C, AC073065.3, C12orf43, FUT1, MYO15A, CCN5, YAF2, ZNF426,
DNAH3, SPATA17, SCYL3, SLC27A5, TRIM41, ZNF486, ZNF527, GRAMD4P4, TMC2, CTD-3020H12.3, TRIM72, MANSC1, ZNHIT1, PRSS27, HERC2P8, KRTAP25-1, EXPH5, KIR3DX1, RNFT2, LIPH, CTRC, DMAC2L, PKP2, ERBB3, RP11-529J17.3,
OR7A5, SPATA6L, LYPD5, GSDMB, RP11-307A17.2, RP11-255M6.1, CCDC122, CNKSR3, ZNF585B, NDUFA3P6, SERF1AP1, AC008914.1, HERC2P5, OR7E25P, MRLN, SHOX, ADARB2, FAM90A11, FUT2, SPIRE2, CFAP97D1, RBM22P2, MIA2, NDUFB4P7, CHAF1B,
DENND2C, GALR1, FAM228B, RP11-588D3.1, RP11-932O9.3, RP11-325O24.5, GDNF, CLDN11, CYP17A1, ADGRD2, CASP16P, CDKL5, RP5-928E24.4, MRM3P1, COL28A1, SNX29P2, SHISA2, ZNF765, CATSPERG, LRCH3, H2BC1, OR8B7P, C2CD3, SPMIP5, RP11-362B23.1
